Phenotype: ionic stress resistance: decreased
Species: Nakaseomyces glabratus CBS 138
Database: Candida Genome Database phenotype annotations
Description: The level of resistance to ionic stress.
Child terms with annotated genes: ionic stress resistance: decreased (manganese(2+)) (1); ionic stress resistance: decreased (calcium(2+)) (1)

Genes whose perturbation gives this phenotype (1):
- VPH2 (Vph2p): null, haploid, classical genetics, pH 7.4 and pH 5 PMID:30673768
